# SK-N-DZ

Organism: Homo sapiens
Source: Harmonizome dataset Klijn et al., Nat. Biotechnol., 2015 Cell Line Gene Expression Profiles
Set type: cell line
Association: gene-cell line associations by differential expression of gene across cell lines
Measurement: gene expression by RNA-seq

Neuroblastoma cell line derived in 1978 from a bone marrow metastasis from a 2 years old caucasian female child with poorly differentiated embryonal neuroblastoma. (BRENDA Tissue and Enzyme Source Ontology, BTO_0004217)

High expression (1551):
PIMREG, TMEM169, LDHAL6A, IKZF4, ZFTA, FBXO24, SETMAR, DIDO1, EMILIN3, DCHS1, EML5, HNRNPA0, SLC4A8, MORN4, ACVR2B-AS1, LINC01521, PHOX2A, ENDOG, KIFC1, TMEFF1, FLJ37201, LOC729088, MSANTD3-TMEFF1, EMC3-AS1, ZNF48,
ZBTB12, SPINDOC, DOK4, SHPRH, MDK, APC2, KCNAB1, PRRT2, CLPB, CAVIN4, LLGL1, PFAS, KIF20A, APBB1, NAALAD2, SMC5-DT, MAOA, TUBB3, PRPF8, DVL2, CCNJ, B3GAT2, DQX1, FANCD2, PXMP2,
ZNF300, GCGR, RBM44, AURKB, KDM3B, NDRG4, CHRNA3, GAREM2, STX1B, DDX1, VPS33A, CENPV, NINL, GPC2, TTC8, HSDL2-AS1, C6orf163, SAMD14, MEIS2, RCOR2, LOC646903, EXOC3L1, KIF21A, ESPL1, PCGF1,
ARL10, RSKR, KDM4D, ZSCAN2, ZKSCAN2, CBX1, TSPYL4, PLEKHA8, NACAD, NCOA5, SMAP1, GRK3, ACVR2B, NREP, PIANP, LOC100129215, DBN1, DNAH10, TMEM151B, KLHL23, CBX2, FAM117B, LINC01816, SMYD4, PHOSPHO2-KLHL23,
H1-10-AS1, CEP162, PPM1J, WFIKKN1, NBAS, MACROH2A2, RBM12, FBXL16, DIABLO, SPAG5, LOC284009, C20orf96, C17orf75, SETD5, ZFHX2, RAD51C, KLHL13, RNFT2, GLOD4, CCT3, SATB1, FANCA, GABPB1-IT1, KCTD12, GNB3,
PCMTD2, UBXN7, ZSWIM6, AMT, ZNF286A, CAMSAP1, PYGM, KNTC1, CCDC77, ZC3H18, ITFG2, RHOBTB1, E2F1, LINC01963, RNF34, MLLT11, C22orf39, SRSF1, TTBK2, YWHAE, GPRASP2, PLPPR3, GJC1, ARVCF, ZNF771,
ANKRD13B, ZBTB39, PLCG1, GAB2, ARL6IP6, SBK1, YPEL1, EHMT2, MYH10, ZNF286B, C1QL3, GNG3, USP49, NEURL4, SGSM2, MBTD1, WRAP53, TEX14, SKP2, MTCL2, IGF2BP1, MATR3, ARMCX5-GPRASP2, POLDIP3, SNRNP200,
IPO5P1, LUC7L, MRE11, GRK5, B4GALNT4, FAM184A, NT5DC2, ZNF595, RALGDS, CLASP1, BRPF1, DET1, PAQR8, FGD5-AS1, PRPH, NLGN2, MIR4442, TUBB, ZNF821, MCM2, TEDC2, RPAP1, SENP3, FNDC5, TOP3A,
PANX1, ZFHX3, LOC100506127, STXBP4, SLC29A4, LOC100507557, COQ7, CHRNA5, KIAA1958, ADAMTS7, GABPB1-AS1, GFOD2, FUS, UBE2C, VHL, LOC401052, TAB1, CEND1, RIMS3, SMARCD1, APBA1, FANCD2OS, TBCD, UBE2E3, DHRS13,
DYNC1LI1, GXYLT1, LOC171391, NUMA1, KRABD2, CDC34, SMAD5-AS1, KDM6B, LEPROTL1, TMPO-AS1, SPATA25, PDZD4, SYT11, INSRR, STMN3, CBX5, RNF44, KCP, XRCC5, DHX35, CDAN1, CPSF6, FAM171A2, TAF5, CBARP,
MATCAP1, CHKB-DT, THUMPD3-AS1, MEX3B, ZNF605, SEC61A2, CRBN, NKAIN1, HDAC2, SUZ12P1, TMEM237, TMC2, BRCA1, PELI2, TIA1, SEMA6C, ZNF385C, C4orf46, SESN3, CHD4, DPYSL2, CEP83-DT, FOXO3B, ATAT1, AMHR2,
AARSD1, PIN4, NCAPD2, HNRNPU, BRD3, BUB1B, NASP, TP53BP1, SMARCC1, STARD4-AS1, MEIS1, KIF5A, ORC6, CC2D2B, GPRIN1, DPF1, LOC439994, CCDC136, CELF3, KIAA1549, TADA3, KCNIP4, ARHGEF28, MPST, CENPF,
PPM1D, KIF22, ZMIZ1, COLEC11, LASP1NB, TULP4, ENO3, NR2C2, ALYREF, CEP131, EP400, PPM1E, HPX, SLC25A53, CRACD, NOTCH4, RAI1, NRIP2, HDAC5, VANGL2, LOC389831, SCLY, PALM, USP27X, MAGEF1,
HNRNPH3, SEPTIN3, SMC1A, SUGT1P3, RBFOX2, ADAM1A, DBNDD1, ZNF594, PASK, CNNM2, TBKBP1, DHFR, KCNAB3, PSD3, JPH4, ING4, MNT, THOC5, OGG1, SMC3, KIF26B, NCS1, WASF1, LOC644656, IRGQ,
DHX8, LRRC37B, TP53BP2, DOLPP1, RNF144A, CDK6, RBM14-RBM4, TMEM97, ALG10B, MMD, TTI1, HERC1, GAL3ST3, NEURL2, ADGRA3, ZNF516, NCR3LG1, FTO-IT1, GREB1L, NARF, RBSN, MVB12B, SH3BP5, IL11RA, TTC28-AS1,
MTCL3, H1-0, SPTBN2, UBB, NBEA, GGT7, ZNF428, DCAF7, SCART1, YEATS2, KCNN1, COG8, UNK, PCBP4, MCRIP1, KYAT1, ZNF646, ZNF213-AS1, IFTAP, FOXM1, CLASP2, TMPO, MEX3A, ZBTB26, BCL7A,
BORCS7-ASMT, FLAD1, SRSF6, GINS2, MAPK8, SMARCA5-AS1, C20orf204, H2AC15, HIC2, TTC28, VASH1, LOC100630918, TET1, SKIDA1, UBE2F-SCLY, AS3MT, ABI2, ILF2, GTPBP1, MIR4292, HNRNPDL, FXR2, MSI1, RBM4B, SMARCAD1,
EYS, TUBA1A, KDM2B, LINC00641, NRXN2, JARID2, USP22, ZNF519, CFAP20, PCOLCE-AS1, PCOLCE, RAD51AP1, HSDL1, PANK3, RAG2, GATA2, GATA3, FAM216A, NCAPH, PDXP, SOX12, SNN, POLA1, FBXO30, LOC284600,
POLE, SMG6, HNRNPA3, RAB11FIP4, MPP2, RSPRY1, ZC2HC1A, RND2, CAMK2A, RNF157, GFOD3P, SRRM5, LINC01089, ZNF670-ZNF695, DDX12P, PLEKHO1, YWHAH-AS1, FSCN1, LRRC49, MYBL2, BDH2, MAD2L1, H1-10, MCC, ERCC8,
KBTBD6, IRAK1BP1, PBRM1, GPR62, CA14, AMER1, ALDH7A1, GPR162, MCM10, MYEF2, C17orf100, TMEM132A, MORC2-AS1, NGRN, FHOD3, POU2F1, PRPF6, MIR4737, MIR1279, HSBP1, FRS3, ARHGEF25, PDCL, GPAM, HNRNPM,
SPG7, ADCY10P1, LINC00235, MCM7, DYNLT1, MAPK8IP2, ZNF445, KLHL25, FANCG, CFDP1, SLC13A4, CCP110, ZNF738, GTSE1-DT, EBF4, GNAS, PRIM1, LDB1, DLL3, ARRB2, LOC100653061, BBS10, NT5C3B, RANBP1, IFT80,
ZNF571-AS1, MIR641, LOC100130950, RASL10B, CENPH, REC8, C15orf62, CNTROB, VMA12, ZNF689, UBE2R2, NKIRAS2, AAAS, ZNF19, GNRHR2, PRRC2B, HCFC1, COLQ, LOC730183, MTMR4, DHX40, PLEKHA8P1, ZNF268, C1D, LINC01311,
ZNF37BP, LAG3, RNF157-AS1, RBM10, PTPN13, FAM227A, PCGF6, SHF, TSPAN18, ZBED4, UNC119B, SMIM8, CASC3, PHF14, TOP2B, MORC2, GRIK5, ATAD5, NUBP2, CACNB4, SPECC1L, QPRT, PGAP1, THBS4, TBC1D5,
TPGS2, INCENP, LOC148709, CSNK1E, EIF2B1, BAG6, ZMYND8, MAP2K6, CLIP3, RNF122, CCNF, EFR3B, KLHDC3, DERA, ANKRD16, DNASE1L2, TASOR2, DHX33, DVL3, CDH24, ADNP, MAPK7, BOD1, DYNLT2, PXMP4,
KNOP1, LOC100130548, SCIMP, TSEN2, ACAT2, NOL4L, STX2, SEPHS1, STAR, FADS1, CDK5RAP2, ATP7A, TNKS, ULK1, SFSWAP, SMO, FAM241B, ZBTB5, SFPQ, STMN1, SESTD1, ZDHHC17, RBMX, PAFAH1B1, DDX42,
ZNF10, CD2BP2, ZBTB18, TSTD2, ACVR1B, AK9, HSD11B1L, MAPK8IP3, UBE2I, PHOSPHO2, SARM1, CEP44, PLD6, SAFB, PSD, DDB1, LMNB1, GABARAP, SREBF2, ITGB1BP2, RBM14, ZBED3-AS1, FAM131B, KIAA1586, DDX11-AS1,
GIGYF1, SLC35E2A, CAND2, ASH1L-AS1, MED17, VWCE, HNRNPH1, DAZAP1, NUP88, MDC1, MAMDC4, MCM3, ARID1B, CCAR2, BRIP1, ZNF609, PIP4K2B, FEN1, TUG1, WDR59, KDM1A, PTBP1, TMEM240, ERAL1, SPEN-AS1,
SCML2, AASS, CCDC150, FAXC, HECTD4, AKAP11, RBM4, ADAMTS4, ZNF512B, CD276, HECTD2, CDCA5, SMAD9, SPATA33, CROCCP3, PARD6G, ZFYVE27, PCYOX1L, SCAND1, BUB3, RN7SL2, HDGFL3, LOC100287808, CHD7, ARID2,
ZNF248, ARPP19, SLC26A10P, XPO5, AAR2, GCHFR, RAD18, SMARCE1, NNAT, MFSD11, EFNB3, PSMC3IP, RAB2B, DRC4, ARRDC1-AS1, IFT140, PDCD4-AS1, UBTD2, MPHOSPH8, SPRN, MIR25, KCTD17, MAP1B, KANSL1, DNA2,
RANBP17, CHD6, FBXW8, DCAKD, DCTN4, LYSMD4, SMIM45, PXYLP1, CCDC138, SNORA60, EP400P1, ANKRD11, POLR3D, NAA40, FAAP100, MDN1, RTL6, CDK10, MAST1, MAZ, LOC732360, FER1L5, MTERF4, TMEM121B, MIR573,
TDG, ARMH4, TAS2R19, MBD3, SETDB1, LINC00526, SIRT1, ARID3B, CDKN1B, LOC100129518, WDR77, HCN3, C20orf144, GDF1, CAPN10, STARD9, PAN2, DYNC2I2, PSPC1, TTL, SERPINF1, SMARCA4, LOC100507424, GUSBP15, CERK,
DCAF16, IRAG1, CHD3, MAGI3, MKRN2, TRIM52-AS1, REEP2, POLR3A, HSPA12B, DBF4B, LINC00938, OPRL1, TMEM170B, BRSK2, RAF1, MIAT, KIF3A, TULP3, LOC100127974, FZD3, ATP2B1-AS1, LDLRAD3, POLA2, DOC2A, MIR3917,
GPRASP3, UBE2O, POGLUT2, FADS2, STARD4, PAFAH1B3, TLCD3B, CNBD2, CDC25A, ZC3H12B, ICA1, ATP1A3, PMF1, LINC01560, SACS, FLJ38717, C2CD5, EHMT1, TATDN2, ZNRF1, MCM8, GABARAPL2, ANO6, DNMT3A, UBAC2-AS1,
PATZ1, CBS, PARGP1, HSF2, VPS72, DRP2, CEP68, NYNRIN, MYBPC3, CPAP, HIRIP3, ATXN7L2, CORO6, CARD9, MIR600HG, LRP3, RTF1, RNF166, BAZ1A, CDK19, ZNF695, RUVBL1, NSL1, COG4, CARMIL3,
TMOD1, RPAIN, LOC642423, LOC100506753, CEP170, OSBPL8, LIG3, TSACC, CCNB2, SBF1, TMOD2, LOC100507599, MICAL1, TAS2R68P, URAHP, ARNT2, PMF1-BGLAP, NSG1, CNIH2, XRCC2, IGSF9, GPR75, LRRC74BNL, TRIM45, LOC100134822,
LOC100287944, KLHL11, DLG5-AS1, AMOT, GOLGA2P7, SNHG11, MED12, LOC100130219, ZSCAN29, BRD8, MAPDA, SH3PXD2B, SAMD11, ILF3, ZNF561-AS1, OSBPL1A, LOC646719, GUSBP2, NFYA, GTSE1, AKIRIN2, MED24, NUDT21, TRIM24, CREBZF,
FAM222A, KIF11, WDR27, LOC100506276, SHISAL2B, BLMH, TTC31, ZNF664, MIR9-3HG, HNRNPA2B1, FBXL19, C1QL1, ALKBH2, BCOR, NUSAP1, SPC24, ZNF555, FBXO10, PIN1, SS18L1, RRM1, EZH2, EID1, ANO8, TMEM88,
LOC730098, RGS12, PARP16, MASP2, ZNF620, SGO1, MEIS3, LINC02693, RBM8A, GLCCI1, SCHIP1, LOC100289230, METTL16, MAML3, SIMC1, FOXK2, LUC7L3, LOC100287015, PELP1, TIGD3, GFER, DSN1, DZIP3, CDK4, PCM1,
ZDBF2, KIF15, THUMPD3, LRRC37A4P, PLD3, MIR600, C11orf16, PNN, MIR4723, ZNF833P, FASN, CTNNBL1, SNRPD3, SCAMP1, FLRT1, ZGRF1, RUNDC3B, MARCKS, CHN1, TIGD1, NME1, CERS1, DDX17, MTX3, KATNB1,
ANAPC7, MIR4453HG, ASIP, CEP295, COL2A1, SLC2A4, TSSK2, AFG3L1P, PPM1L, PRPSAP2, MIR4453, DYNC1I2, ZNF84, DCUN1D2, GARNL3, PRR19, CDC7, USP5, DEF8, DNAJA1, RNPS1, BOLA3-DT, NCOA6, DAXX, HMGCR,
IQCJ-SCHIP1, PRELID3A, ATP6V1G2, ASXL1, EPB41, PACC1, DNAH6, MIDN, LOC100130172, MFAP4, VWA5B2, NUP188, PROCA1, CKAP5, BRD1, AUTS2, CHTF18, SLC60A2, EFNA2, BRICD5, SRSF7, TOP3B, MTG1, TP53, RNY5,
PLK4, ENTPD1, EIF4ENIF1, MRPS25, FRMD4B, GDAP1, ANAPC5, NCBP2AS2, CRAMP1, KALRN, SRP54-AS1, TOP2A, CTDP1, LINC01061, ZCCHC3, TRIM46, RBFA, KCNH2, ALX3, HERC2, RFC4, RALY, LOC440300, SMARCB1, VARS2,
RNASEH1-DT, APAF1, CARF, FUBP1, TCERG1, GP1BA, FKBP3, CAND1, FNDC8, KAT6B, ANKS3, GTF3C1, CYB5D2, ACLY, MIR4712, ZFP1, VASH2, CKMT2, CCDC40, RPA1, MAPRE1, ANKHD1, CAMK1, ETAA1, PCNA-AS1,
MARCKSL1, MSH2, DNAJC18, SLC24A5, ADAM11, INKA2, MIR1281, KDM5C, LYG2, NTHL1, SUSD5, BORCS5, PDK1, TUBB2B, ZNF599, FBH1, IST1, PIR-FIGF, NME4, BSN, SMARCA5, RTN4RL2, GDPD1, PIF1, SSBP3,
CASKIN1, KDM5A, UNC13B, COCH, HMGA1P8, MAGI2, CEP290, ATXN7L3B, DNASE1, PRKDC, NEK1, FBXO21, LOC100506136, TCF3, LCOR, ARHGAP19, PAQR6, XPO7, FLJ22184, CCDC162P, THAP9, CREB3L4, ZNF764, TRIM36, C21orf58,
DDX11, LOC645513, TP53RK, DCLRE1A, AQP1, ZNF292, TMEM51-AS1, CEP152, ELMOD2, PUM1, RCN2, TIAM1, HAGH, ANKHD1-EIF4EBP3, LOC100270804, PARD6G-AS1, ARL3, THSD1P1, WDR6, SF1, MAML1, LINC00294, LIMD2, NARS2, TMEM145,
SMA4, ID2-AS1, NIPSNAP1, ELP1, ADGRA2, SLC36A4, POGZ, RFC3, ZSCAN9, CDC25C, SRSF2, RTEL1, RBM12B, HACD3, ODAD4, CCDC154, LINC00652, CELSR2, LDHB, PHF10, DPH3, SATB2, LOC100133315, DOT1L, PTCH1,
CRELD1, ACTR1A, HDGFL2, RPH3AL, PPOX, AMOTL1, DUSP12, CHRD, KIF24, MTNAP1, LSM4, SPOUT1, PSME3IP1, FGFBP3, PVRIG, HEATR6, PRKAR2B, JADE3, PRR3, CPT1B, PODXL2, UNC5B, FAM168B, ZNF704, CYB5R5,
NAA16, DNAJB5, CACNB3, TRAIP, MTR, ST7L, TFAP4, MKS1, UBFD1, LOC730101, DCST1, EDC3, GDI1, COQ10A, POLR1HASP, MLH1, STAB1, KLF7, RPL23AP53, ARHGAP33, PMEL, NCAPH2, UTP14C, KLF12, PEX26,
SLC25A13, TICRR, FAM161A, KIF2A, USP21, LOC344967, SFXN2, KIF27, ST13, CDC45, GPR161, EAF1, MIR93, GPS1, USP11, PIAS4, ACACA, BPTF, CYP20A1, ZNF853, TLN2, ZNF74, SEC24B-AS1, NR2C1, CDON,
CARHSP1, CDC25B, PHF20, FARP1, GUSBP11, ARHGEF7, ZNF358, ZDHHC11B, NDUFA6, SPAST, SEMA6A, TARS2, ZNF276, TLE3, TFCP2, PIDD1, TDRKH, LOC256880, CCR10, H2AZ2, ZNF385A, LOC100294145, NAP1L4, REEP1, RFC5,
C19orf25, LRRC75B, NUP107, LOC100507053, CNN1, DPH7, PDE3B, GNAO1, GPRASP1, C1QL4, DTX3, PCDHB14, MAP1A, FANCI, SRSF8, CEP78, DLEU2, E2F3, LPAR2, LOC100506071, NICN1, GSE1, ZFP30, RAC3, TFDP2,
GAL3ST4, ACTR5, HNRNPUL2-BSCL2, ST3GAL2, DZANK1, AGTPBP1, LOC100506551, TAOK1, CD4, RCBTB2, GGA2, B4GALNT1, SLC39A6, CHEK2, GNRH2, DHX9, WIZ, LOC645405, CHRNB2, ANKFY1, EPN2, INTU, BRME1, NUDT16, HNRNPA1P10,
NOTCH3, CCDC88A, ZSWIM4, ATG4B, GTF3C5, MGME1, SULF2, DNAJB7, EMILIN1, RUNDC3A, NRM, HNRNPA1, ZNF876P, STAG3L4, ADGRL1, CEP95, ZNF780A, PI4KAP2, BLM, GDF9, TAF3, KCNH4, TTLL4, GREB1, NCBP3,
QDPR, TCAF1, DHX30, MXRA8, UNC79, PDCD11, ZNF483, KLHL17, SRRT, CKAP2, TSC2, HNRNPUL2, RAB30, CUL9, TRIM13, CHAF1A, RNF146, NFYB, RAD51, SAC3D1, ZNF670, LOC100130357, ZBED8, HNRNPR, SLC46A1,
BRMS1L, EXTL3, INTS2, ZNF177, ZNF747, SHPK, LRRC37A2, PTMS, GUSBP4, RBM20, ZCCHC14, DENND5B, CLCN5, NDUFB11, MCCD1, UBL7, KLHL3, DNAJC7, NARF-IT1, RBL1, FAM168A, LOC100287329, LOC652276, LOC100130027, ZNF500,
MED22, TAF1C, DDX50, LOC642846, FBLN1, MIS12, DCTN1, XRCC1, ANKRD46, OLFM2, CCNT2, FKBP7, VAPB, KIF1B, QKI, PTENP1, SFI1, ZWINT, DBIL5P, PJVK, BCLAF1, APTR, GSTM2, GSTA4, DDR2,
HNRNPD, LOC100506538, SMARCC2, AKAP12, KCNRG, XRN2, SCML1, IL17D, BCL9, TNRC6B, RFXAP, FAM53C, ZNF780B, NYAP1, ATL1, FABP6, PNMA2, DCTN1-AS1, TTC3, NLN, RUFY3, ZC3H10, PEX5, FGF11, RBBP4,
ATP11C, ZNF253, ARHGAP19-SLIT1, MCF2L2, ITGAE, LSM11, TAF1A-AS1, AARS2, MIR3176, UBQLN2, GOT2, KMT5C, MYL6B, RPL27, TRA2B, NSMCE4A, NCK2, UBQLN4, ZNF232, RIMKLB, ABHD17B, BANP, PSMB5, C5orf24, SPIN2A,
CELF1, GNAZ, NFATC4, DHX38, RCBTB1, LOC100505666, AGBL3, PABPN1, EDC4, RHNO1, CRYBB2P1, CDK5R1, KIAA0753, ZC3H13, SART3, KLRG1, DTL, NCOR1, ELAPOR2, HACE1, CWC15, NANOS1, NUP153, NKD1, FKBP5,
PSRC1, NFATC3, LOC143666, DIPK1B, RFX7, COA3, RTBDN, DLGAP3, MCRS1, LOC100128164, PSMD4, RNF40, SLC35E3, GPM6B, ZKSCAN8, CASTOR3P, PI4KA, TUBA1B, PPP2R3C, DMXL2, TCF4, IFT27, SNRNP35, BRK1, KPNA2,
ALMS1, CAMKK2, FREY1, SMPD3, CATSPERQ, CIB2, MTMR7, MTURN, LDB3, RGS5, LINC01000, LOC100128361, TLE4, SYP, PSPN, SAP30, YTHDC2, DDC, ENO2, FRAS1, HDHD5, RAPSN, LOC100507373, NAIP, ING5,
ZNF302

Low expression (82):
- UHMK1 (U2AF homology motif kinase 1)
- ANXA11 (annexin A11)
- IRAK1 (interleukin 1 receptor associated kinase 1)
- CFLAR (CASP8 and FADD like apoptosis regulator)
- SRPRA (SRP receptor subunit alpha)
- CFLAR-AS1 (CFLAR antisense RNA 1)
- NR1H2 (nuclear receptor subfamily 1 group H member 2)
- TEP1 (telomerase associated protein 1)
- SPRYD3 (SPRY domain containing 3)
- TMCO4 (transmembrane and coiled-coil domains 4)
- LITATS1 (lncRNA induced by TGF-beta and antagonizes TGF-beta signaling 1)
- PRKD2 (protein kinase D2)
- IFNAR1 (interferon alpha and beta receptor subunit 1)
- TMEM214 (transmembrane protein 214)
- ANXA4 (annexin A4)
- ADIPOR1 (adiponectin receptor 1)
- TAP1 (transporter 1, ATP binding cassette subfamily B member)
- DNPEP (aspartyl aminopeptidase)
- BTN3A1 (butyrophilin subfamily 3 member A1)
- FAM120A (family with sequence similarity 120 member A)
- MATN1 (matrilin 1)
- HYLS1 (HYLS1 centriolar and ciliogenesis associated)
- TUBA1C (tubulin alpha 1c)
- ARF6 (ARF GTPase 6)
- ELK4 (ETS transcription factor ELK4)
- APOBEC3D (apolipoprotein B mRNA editing enzyme catalytic subunit 3D)
- PLEKHF2 (pleckstrin homology and FYVE domain containing 2)
- HPSE (heparanase)
- SGK3 (serum/glucocorticoid regulated kinase family member 3)
- MYC (MYC proto-oncogene, bHLH transcription factor)
- KDELR1 (KDEL endoplasmic reticulum protein retention receptor 1)
- RREB1 (ras responsive element binding protein 1)
- CTSO (cathepsin O)
- TMEM191A (transmembrane protein 191A (pseudogene))
- HLA-C (major histocompatibility complex, class I, C)
- FBXO4 (F-box protein 4)
- MAPKAPK2 (MAPK activated protein kinase 2)
- SACK1G (scaffolding CK1 anchoring protein G)
- CINP (cyclin dependent kinase 2 interacting protein)
- ZBTB7A (zinc finger and BTB domain containing 7A)
- PGPEP1 (pyroglutamyl-peptidase I)
- IL10RB (interleukin 10 receptor subunit beta)
- SLC25A43 (solute carrier family 25 member 43)
- TRIM25 (tripartite motif containing 25)
- NSD1 (nuclear receptor binding SET domain protein 1)
- PPP6R1 (protein phosphatase 6 regulatory subunit 1)
- ITSN2 (intersectin 2)
- KLHL36 (kelch like family member 36)
- TDRD7 (tudor domain containing 7)
- SLC67A1 (solute carrier family 67 member 1)
- PSMB8-AS1 (PSMB8 antisense RNA 1)
- SP110 (SP110 nuclear body protein)
- CAST (calpastatin)
- RASSF5 (Ras association domain family member 5)
- TRAPPC3 (trafficking protein particle complex subunit 3)
- MAFK (MAF bZIP transcription factor K)
- APOBEC3F (apolipoprotein B mRNA editing enzyme catalytic subunit 3F)
- FUCA2 (alpha-L-fucosidase 2)
- PIK3CB (phosphatidylinositol-4,5-bisphosphate 3-kinase catalytic subunit beta)
- TMEM63A (transmembrane protein 63A)
- RPS6KA4 (ribosomal protein S6 kinase A4)
- FBXL22 (F-box and leucine rich repeat protein 22)
- STX17 (syntaxin 17)
- CCNK (cyclin K)
- LDLRAP1 (low density lipoprotein receptor adaptor protein 1)
- JADE2 (jade family PHD finger 2)
- SLC5A10 (solute carrier family 5 member 10)
- GLTP (glycolipid transfer protein)
- CSRNP1 (cysteine and serine rich nuclear protein 1)
- UNC93B1 (unc-93B1 regulator of TLR signaling)
- BTN3A3 (butyrophilin subfamily 3 member A3)
- GADD45B (growth arrest and DNA damage inducible beta)
- OAS3 (2'-5'-oligoadenylate synthetase 3)
- SHFL (shiftless antiviral inhibitor of ribosomal frameshifting)
- TAP2 (transporter 2, ATP binding cassette subfamily B member)
- AGPAT2 (1-acylglycerol-3-phosphate O-acyltransferase 2)
- CMPK1 (cytidine/uridine monophosphate kinase 1)
- CLIC1 (CLIC family member 1)
- GSN (gelsolin)
- NEK6 (NIMA related kinase 6)
- GRAMD1C (GRAM domain containing 1C)
- SDHD (succinate dehydrogenase complex subunit D)
